# mmu-miR-7025-3p

Organism: Mus musculus
Source: DIANA-TarBase v9

Targets supported by HITS-CLIP (5):
- Dcps (decapping enzyme, scavenger)
- Kif21a (kinesin family member 21A)
- Sdc1 (syndecan 1)
- Trp53inp1 (transformation related protein 53 inducible nuclear protein 1)
- Zwint (ZW10 interactor)
